Intestinal epithelial cell, Intestine
Mus musculus, CellMarker 2.0

Papers: Krüppel-like Factor 5 Regulates Stemness, Lineage Specification, and Regeneration of Intestinal Epithelial Stem cell. Cellular and molecular gastroenterology and hepatology 2019 (PMID 31778829)
Tissue: Intestine
Condition: normal

Marker genes (2):
- Fabp2 (fatty acid binding protein 2, intestinal): experiment (PMID 31778829)
- Reg1 (regenerating islet-derived 1): experiment (PMID 31778829)
